Organism: Rattus norvegicus
Source: Gene Ontology annotations
Aspect: biological process
Evidence codes: IDA direct assay; IEA electronic annotation; ISO sequence orthology; ISS sequence or structural similarity; TAS traceable author statement

Genes annotated directly (3):
- Grm1 (glutamate metabotropic receptor 1): involved in, TAS PMID:12514208; ISS; ISO
- Lrrc15 (leucine rich repeat containing 15): involved in, ISO
- Grm5 (glutamate metabotropic receptor 5): involved in, TAS PMID:12189203; TAS PMID:12514208; IDA PMID:12716432; IEA; 1 more

GO term: phospholipase C-activating G protein-coupled glutamate receptor signaling pathway
A phospholipase C-activating G protein-coupled receptor signaling pathway initiated by glutamate binding to its receptor on the surface of a target cell, and ending with the regulation of a downstream cellular process, e.g. transcription.
Identifier: GO:0007206
Parent terms: is a phospholipase C-activating G protein-coupled receptor signaling pathway; is a G protein-coupled glutamate receptor signaling pathway
